hsa-miR-495-5p
Homo sapiens, DIANA-TarBase v9

Targets supported by HITS-CLIP (195):
ABCA2 ABL2 ADCY6 AFF4 AHCYL1 AHSA1 ALDH4A1 ANK2 ANKRD45 ANLN AP1S1 AP3B1 APC2 ARHGAP5 ARNT2 ARPP19 ASIC2 ASPHD1 ATF2 ATP7A ATP8A1 AUTS2 BCLAF3 BIRC6 BMERB1
BOC CA4 CAB39 CABIN1 CACUL1 CAND2 CAPN1 CAPNS1 CAPZA1 CCAR1 CCDC88A CDC14C CDC5L CDH11 CLASP2 CNOT6L CNTFR COG5 COPS7A COX15 CPNE2 CPSF6 CUEDC1 DAAM2 DCAF7
DDX52 DDX56 DIS3 DNER DPY19L1 DSCAM DYNC1H1 EFR3B EIF2B4 EIF4G2 EIF4H ELMO1 EML3 ENSG00000264058 ENSG00000282034 ENSG00000285777 ENSG00000285932 ENSG00000288894 FABP6 FGFR1 FKBP9 FZR1 GABBR2 GAD1 GALK2
GAN GGNBP2 GIT1 GNAI2 GPRC5B GRIA2 GRM1 GUK1 HADHA HEATR5A HERC1 HOPX HSD17B10 KAT6A KBTBD3 KCNN2 KCNQ5 KCTD3 KIAA1549 KIF21B KIF5C KPNB1 KRT222 L1CAM LCMT2
LIMA1 LMO7 LRP1 MACO1 MAG MAGT1 MAN2A2 MAP1LC3B2 MARF1 MBNL1 MEF2A MMP16 MRPL9 MRPS14 MYT1L NCAM1 NDRG3 NDUFS1 NFIA NIN NR2C1 NUP153 NWD2 OGDH PAPOLA
PHF14 PHF20 PI4KB PLPPR4 PPFIA2 PPP1R12A PPP1R12B PRKACB PTPRK PTPRO PURA RAI1 RAP1GAP RASA2 RNF145 RNGTT ROCK2 RYR2 SCAMP1 SCAMP4 SCG2 SCML2 SCN3A SDCBP SEC31A
SEC62 SEM1 SEMA3E SETX SIPA1L2 SPOCK1 SPRED1 SPTAN1 SRCAP SRPK1 ST18 STX6 STYXL1 SUCLG1 SYBU TAGLN3 TAOK1 TIA1 TMEM245 TMEM33 TMEM65 TNPO1 TNRC6C TOP1MT TOR3A
TPR TRIP12 TTLL7 TVP23A UBE3C USP14 VPS13D YARS1 YBX1 YIPF5 ZBED8 ZC3H14 ZER1 ZFYVE16 ZKSCAN1 ZNF292 ZNF423 ZNF462 ZNF644 ZNF777
